vesicle coat (GO:0030120)
Homo sapiens, miEAA, GO Annotations indirect mature

microRNAs (26):
hsa-miR-127-3p hsa-miR-188-5p hsa-miR-1909-5p hsa-miR-193b-3p hsa-miR-196a-3p hsa-miR-204-5p hsa-miR-211-5p hsa-miR-218-5p hsa-miR-26a-5p hsa-miR-29a-3p hsa-miR-29b-3p hsa-miR-29c-3p hsa-miR-3065-5p hsa-miR-3128 hsa-miR-331-3p hsa-miR-378a-3p hsa-miR-378c hsa-miR-4422 hsa-miR-4714-3p hsa-miR-4733-3p hsa-miR-653-3p hsa-miR-6729-3p hsa-miR-6832-3p hsa-miR-6835-3p hsa-miR-6866-3p
hsa-miR-98-5p
